GO term: protein-lysine N-methyltransferase activity
Species: Mus musculus
Database: Gene Ontology annotations
Description: Catalysis of the transfer of a methyl group from S-adenosyl-L-methionine to the epsilon-amino group of a lysine residue in a protein substrate.
Identifier: GO:0016279
Synonyms: protein (lysine) methyltransferase activity; protein lysine methylase activity
Parent terms: is a protein methyltransferase activity; is a lysine N-methyltransferase activity
Child terms with annotated genes: calmodulin-lysine N-methyltransferase activity (1); histone H3K79 methyltransferase activity (1); histone H4K20 methyltransferase activity (9); histone H3K4 methyltransferase activity (20); histone H3K9 methyltransferase activity (13); histone H3K36 methyltransferase activity (12); histone H3K27 methyltransferase activity (6); histone H3K56 methyltransferase activity (1); histone H4K12 methyltransferase activity (1)
Aspect: molecular function
Evidence codes: EXP inferred from experiment; IBA biological aspect of ancestor; IDA direct assay; IEA electronic annotation; IMP mutant phenotype; ISO sequence orthology; ISS sequence or structural similarity; TAS traceable author statement

Genes annotated directly (20):
- Setd7 (SET domain containing (lysine methyltransferase) 7): enables, IDA (has input Suv39h1) PMID:23509280; IDA (part of protein methylation; has input PR:000049802; has output PR:000049801) PMID:27292644; IDA (has input Cgas) PMID:35210392; IEA; 3 more
- Vcpkmt (valosin containing protein lysine (K) methyltransferase): enables, EXP PMID:26544960; ISS; IBA; IEA; 1 more
- Atpsckmt (ATP synthase C subunit lysine N-methyltransferase): enables, IMP PMID:30530489; IEA; ISS; IBA; 1 more
- Antkmt (adenine nucleotide translocase lysine methyltransferase): enables, IEA; ISS; IBA; ISO
- Prdm9 (PR domain containing 9): enables, EXP PMID:28126738; IEA
- Setd3 (SET domain containing 3): enables, IBA
- Ash1l (ASH1 like histone lysine methyltransferase): enables, IEA
- Ehmt2 (euchromatic histone lysine N-methyltransferase 2): enables, IDA PMID:19144645; TAS; IEA; ISO; 1 more
- Eef1akmt1 (EEF1A alpha lysine methyltransferase 1): enables, IEA; ISS; IBA; ISO
- Eef1akmt3 (EEF1A lysine methyltransferase 3): enables, IMP PMID:28108655; ISS; IBA; IEA; 1 more
- Etfbkmt (electron transfer flavoprotein beta subunit lysine methyltransferase): enables, IMP PMID:25023281; IBA; IEA; ISO
- Mettl21c (methyltransferase 21C, AARS1 lysine): enables, IDA (part of protein methylation; has input PR:000050487; has output PR:000050486) PMID:32611769; ISS; IEA; ISO
- Smyd2 (SET and MYND domain containing 2): enables, IEA; ISS; ISO
- Ehmt1 (euchromatic histone methyltransferase 1): enables, TAS; IEA; ISO
- Ezh2 (enhancer of zeste 2 polycomb repressive complex 2 subunit): enables, IDA (has input Fosl2) PMID:25547114; IEA; ISO; ISO PMID:19144645
- Setd6 (SET domain containing 6): enables, IEA; ISS; IBA; ISO
- Setmar (SET domain without mariner transposase fusion): enables, IEA
- Ezh1 (enhancer of zeste 1 polycomb repressive complex 2 subunit): enables, ISO
- Setd4 (SET domain containing 4): enables, IEA; ISS; ISO
- Setd2 (SET domain containing 2): enables, EXP PMID:27518565; IEA; ISS; ISO

Genes annotated directly: enables, ISS; IEA; ISO (4):
- Smyd4 (SET and MYND domain containing 4)
- Mettl22 (methyltransferase 22, Kin17 lysine)
- Kmt5a (lysine methyltransferase 5A)
- Smyd5 (SET and MYND domain containing 5)

Genes annotated directly: enables, ISS; IBA; IEA; ISO (5):
- Eef1akmt2 (EEF1A lysine methyltransferase 2)
- Eef1akmt4 (EEF1A lysine methyltransferase 4)
- Eef2kmt (eukaryotic elongation factor 2 lysine methyltransferase)
- Mettl13 (methyltransferase 13, eEF1A lysine and N-terminal methyltransferase)
- Mettl21a (methyltransferase 21A, HSPA lysine)

Further genes annotated to more specific terms (32):
- Ash2l (ASH2 like histone lysine methyltransferase complex subunit)
- Camkmt (calmodulin-lysine N-methyltransferase)
- Dot1l (DOT1 like histone lysine methyltransferase)
- Hemk2 (HemK methyltransferase 2, ETF1 glutamine and histone H4 lysine)
- Jarid2 (jumonji and AT-rich interaction domain containing 2)
- Kmt2a (lysine (K)-specific methyltransferase 2A)
- Kmt2b (lysine (K)-specific methyltransferase 2B)
- Kmt2c (lysine (K)-specific methyltransferase 2C)
- Kmt2d (lysine (K)-specific methyltransferase 2D)
- Kmt2e (lysine (K)-specific methyltransferase 2E)
- Kmt5b (lysine methyltransferase 5B)
- Kmt5c (lysine methyltransferase 5C)
- Mecom (MDS1 and EVI1 complex locus)
- Nsd1 (nuclear receptor-binding SET-domain protein 1)
- Nsd2 (nuclear receptor binding SET domain protein 2)
- Nsd3 (nuclear receptor binding SET domain protein 3)
- Prdm16 (PR domain containing 16)
- Prdm2 (PR domain containing 2, with ZNF domain)
- Prdm6 (PR domain containing 6)
- Prdm8 (PR domain containing 8)
- Setbp1 (SET binding protein 1)
- Setd1a (SET domain containing 1A)
- Setd1b (SET domain containing 1B)
- Setd5 (SET domain containing 5)
- Setdb1 (SET domain, bifurcated 1)
- Setdb2 (SET domain, bifurcated 2)
- Smyd1 (SET and MYND domain containing 1)
- Smyd3 (SET and MYND domain containing 3)
- Suv39h1 (suppressor of variegation 3-9 1)
- Suv39h2 (suppressor of variegation 3-9 2)
- Trp53bp1 (transformation related protein 53 binding protein 1)
- Wdr5 (WD repeat domain 5)
